# mitotic spindle microtubules detached from spindle pole body

Organism: Schizosaccharomyces pombe
Source: PomBase single-locus phenotype annotations

A physical cellular phenotype observed in the vegetative growth phase of the life cycle in which mitotic spindle microtubules become disconnected from the spindle pole body.

Genes whose perturbation gives this phenotype (1):
- alp7 (kinetochore-associated protein Alp7): alp7+ (wild_type, Overexpression, cell growth assay) PMID:17579515

Identifier: FYPO:0006351
Synonyms: mitotic spindle microtubules detached from SPB; mitotic spindle microtubules detached from spindle pole body during vegetative growth; spindle microtubules detached from spindle pole body during mitosis; spindle microtubules detached from spindle pole body during mitotic cell cycle; spindle pole body detached from mitotic spindle microtubules
Parent terms: is a abnormal mitotic spindle; is a abnormal mitotic spindle pole body morphology; is a abnormal spindle morphology
